# protein neddylation

Organism: Gallus gallus
Source: Gene Ontology annotations
Aspect: biological process
Evidence codes: IBA biological aspect of ancestor; IEA electronic annotation; ISS sequence or structural similarity

Covalent attachment of the ubiquitin-like protein NEDD8 (RUB1) to another protein.

Genes annotated directly (6):
- UBA3 (ubiquitin like modifier activating enzyme 3): involved in, IEA
- NAE1 (NEDD8 activating enzyme E1 subunit 1): involved in, IEA; ISS
- NEDD8 (NEDD8 ubiquitin like modifier): involved in, IBA
- RBX1 (ring-box 1): involved in, IEA
- RNF7 (ring finger protein 7): involved in, IEA
- UBE2F (ubiquitin conjugating enzyme E2 F (putative)): involved in, ISS; IBA; IEA

Identifier: GO:0045116
Synonyms: RUB1-protein conjugation
Parent terms: is a protein modification by small protein conjugation
